Organism: Caenorhabditis elegans
Source: WormBase phenotype annotations

Genes whose perturbation gives this phenotype (3):
- cyk-1 (WAPL domain-containing protein): (allele) WBPaper00047037
- fhod-1 (FH1/FH2 domain-containing protein 3;FH1/FH2 domain-containing protein 3-like;Formin HOmology Domain): (allele) WBPaper00047037; (allele) WBPaper00067237
- pfn-3 (Profilin-3): (allele) WBPaper00067237

Phenotype: body wall muscle dense body variant
Any variation in the attachment plaque for thin filaments onto the cell membrane. The dense body in body wall muscles is especially large, indenting far into the cytoplasm to border each sarcomere, thus providing a long row of coherent attachment sites at regular intervals (WormAtlas).
Identifier: WBPhenotype:0001890
Parent terms: is a body wall muscle sarcomere morphology variant
